# monocyte extravasation

Organism: Sus scrofa
Source: Gene Ontology annotations
Aspect: biological process
Evidence codes: IBA biological aspect of ancestor; IEA electronic annotation

The migration of a monocyte from the blood vessels into the surrounding tissue.

Genes annotated directly (4):
- CCR2 (C-C motif chemokine receptor 2): involved in, IEA
- JAML (junction adhesion molecule like): involved in, IBA; IEA
- AZU1 (azurocidin 1): involved in, IEA
- PECAM1 (platelet and endothelial cell adhesion molecule 1): involved in, IEA

Identifier: GO:0035696
Parent terms: is a cellular extravasation; is a mononuclear cell migration; is a myeloid leukocyte migration
